HOXA1 (Homo sapiens): relations recorded in MSigDB transcription factor motif sets

HOXA1 has its expression controlled by ARNT; CEBPA; E4F1; ETS1; ETS2; FOXF2; FOXO1; GABPA; GABPB2; GATA1; GATA6; GTF3A; MAX; MAZ; MECOM; MEIS1; MYC; PAX4; PITX2; SP1; SPI1; SRF; TAL1; TCF3; TCF4.
HOXA1 has its expression controlled by TFAP2C; ZHX2.